Organism: Bos taurus
Source: Gene Ontology annotations
Aspect: molecular function
Evidence codes: IBA biological aspect of ancestor; IEA electronic annotation

Genes annotated directly (2):
- BGLAP (bone gamma-carboxyglutamate protein): enables, IBA
- STATH (statherin): enables, IEA

GO term: hydroxyapatite binding
Binding to hydroxyapatite, the calcium phosphate mineral of formula Ca10(PO4)6(OH)2 found both in rocks of nonorganic origin and as a component of bone and dentin.
Identifier: GO:0046848
Synonyms: hydroxylapatite binding
Parent terms: is a small molecule binding
